Organism: Homo sapiens
Source: Enrichr library GWAS Catalog 2025
Set type: genes mapped to variants associated with a trait
Resource: https://www.ebi.ac.uk/gwas

Genes (25):
ADAMTS1, C9, CSMD1, DAB2, DBX1, DLGAP2, FCHSD2, FGD4, GAN, GGA1, GLI3, IGSF5, NOX4, PAG1, PERM1, PON1, PPP2R2C, SLC1A2, SMG1, TDRP, TLK1, TRIM49C, UBE2R2, UTP20, ZFR2

Set: HEALTH LITERACY
